Organism: Mus musculus
Source: miEAA, GO Annotations indirect mature

microRNAs (216):
mmu-let-7a-5p, mmu-let-7b-5p, mmu-miR-101a-3p, mmu-miR-106a-5p, mmu-miR-10a-5p, mmu-miR-10b-5p, mmu-miR-1187, mmu-miR-1192, mmu-miR-1198-5p, mmu-miR-1199-5p, mmu-miR-122-5p, mmu-miR-124-3p, mmu-miR-125b-5p, mmu-miR-1264-3p, mmu-miR-126a-3p, mmu-miR-126a-5p, mmu-miR-129-5p, mmu-miR-1298-5p, mmu-miR-132-3p, mmu-miR-136-5p, mmu-miR-139-5p, mmu-miR-140-3p, mmu-miR-140-5p, mmu-miR-143-5p, mmu-miR-145a-5p,
mmu-miR-146a-5p, mmu-miR-146b-5p, mmu-miR-149-5p, mmu-miR-15a-5p, mmu-miR-16-5p, mmu-miR-17-5p, mmu-miR-181a-5p, mmu-miR-181b-5p, mmu-miR-181c-5p, mmu-miR-181d-5p, mmu-miR-182-5p, mmu-miR-183-5p, mmu-miR-184-3p, mmu-miR-185-5p, mmu-miR-1894-5p, mmu-miR-1897-5p, mmu-miR-18a-5p, mmu-miR-18b-5p, mmu-miR-1912-3p, mmu-miR-1929-5p, mmu-miR-1933-3p, mmu-miR-1941-3p, mmu-miR-1943-5p, mmu-miR-1952, mmu-miR-1953,
mmu-miR-1955-5p, mmu-miR-196a-5p, mmu-miR-19a-3p, mmu-miR-19b-3p, mmu-miR-1a-3p, mmu-miR-1b-5p, mmu-miR-204-5p, mmu-miR-20a-5p, mmu-miR-210-3p, mmu-miR-215-5p, mmu-miR-219a-5p, mmu-miR-21a-5p, mmu-miR-223-3p, mmu-miR-23b-3p, mmu-miR-24-3p, mmu-miR-25-3p, mmu-miR-26a-5p, mmu-miR-27a-3p, mmu-miR-27b-3p, mmu-miR-290a-5p, mmu-miR-291a-3p, mmu-miR-292a-5p, mmu-miR-294-5p, mmu-miR-295-5p, mmu-miR-297a-5p,
mmu-miR-297b-3p, mmu-miR-297b-5p, mmu-miR-298-5p, mmu-miR-29b-3p, mmu-miR-29c-3p, mmu-miR-301b-3p, mmu-miR-302a-3p, mmu-miR-3057-3p, mmu-miR-3059-5p, mmu-miR-3065-5p, mmu-miR-3067-5p, mmu-miR-3071-5p, mmu-miR-3074-5p, mmu-miR-3076-5p, mmu-miR-3082-5p, mmu-miR-3086-3p, mmu-miR-3090-3p, mmu-miR-30a-5p, mmu-miR-30b-5p, mmu-miR-30c-5p, mmu-miR-30d-5p, mmu-miR-30e-5p, mmu-miR-3100-5p, mmu-miR-32-5p, mmu-miR-324-3p,
mmu-miR-324-5p, mmu-miR-325-3p, mmu-miR-326-3p, mmu-miR-329-3p, mmu-miR-335-3p, mmu-miR-339-5p, mmu-miR-340-5p, mmu-miR-343, mmu-miR-344d-3p, mmu-miR-344e-3p, mmu-miR-3473a, mmu-miR-3473c, mmu-miR-34b-3p, mmu-miR-34b-5p, mmu-miR-3572-3p, mmu-miR-362-3p, mmu-miR-362-5p, mmu-miR-363-3p, mmu-miR-367-3p, mmu-miR-369-3p, mmu-miR-370-3p, mmu-miR-374b-5p, mmu-miR-376b-3p, mmu-miR-377-3p, mmu-miR-384-3p,
mmu-miR-384-5p, mmu-miR-3963, mmu-miR-3971, mmu-miR-410-3p, mmu-miR-425-5p, mmu-miR-450b-3p, mmu-miR-450b-5p, mmu-miR-451a, mmu-miR-466a-3p, mmu-miR-466a-5p, mmu-miR-466b-3p, mmu-miR-466c-3p, mmu-miR-466d-3p, mmu-miR-466d-5p, mmu-miR-466e-3p, mmu-miR-466e-5p, mmu-miR-466f-3p, mmu-miR-466h-5p, mmu-miR-466i-3p, mmu-miR-466i-5p, mmu-miR-466j, mmu-miR-466k, mmu-miR-466l-3p, mmu-miR-466l-5p, mmu-miR-466m-3p,
mmu-miR-466m-5p, mmu-miR-466n-3p, mmu-miR-466n-5p, mmu-miR-466o-3p, mmu-miR-466p-3p, mmu-miR-466p-5p, mmu-miR-466q, mmu-miR-467f, mmu-miR-467g, mmu-miR-493-3p, mmu-miR-494-3p, mmu-miR-495-3p, mmu-miR-497b, mmu-miR-503-5p, mmu-miR-504-5p, mmu-miR-5098, mmu-miR-511-3p, mmu-miR-511-5p, mmu-miR-5113, mmu-miR-5119, mmu-miR-5125, mmu-miR-5135, mmu-miR-541-5p, mmu-miR-543-3p, mmu-miR-547-3p,
mmu-miR-615-5p, mmu-miR-664-3p, mmu-miR-669a-3-3p, mmu-miR-669a-3p, mmu-miR-669b-5p, mmu-miR-669c-3p, mmu-miR-669f-3p, mmu-miR-669m-3p, mmu-miR-669m-5p, mmu-miR-669o-3p, mmu-miR-671-3p, mmu-miR-684, mmu-miR-687, mmu-miR-691, mmu-miR-692, mmu-miR-6927-3p, mmu-miR-693-3p, mmu-miR-6945-3p, mmu-miR-6951-5p, mmu-miR-698-3p, mmu-miR-7013-3p, mmu-miR-7026-5p, mmu-miR-7035-3p, mmu-miR-7042-3p, mmu-miR-705,
mmu-miR-706, mmu-miR-712-5p, mmu-miR-7217-5p, mmu-miR-7233-3p, mmu-miR-758-3p, mmu-miR-760-5p, mmu-miR-7648-5p, mmu-miR-7a-5p, mmu-miR-7b-5p, mmu-miR-802-5p, mmu-miR-882, mmu-miR-883a-5p, mmu-miR-9-5p, mmu-miR-92a-3p, mmu-miR-92b-3p, mmu-miR-93-5p

microRNA set: anterior/posterior pattern specification (GO:0009952)
